Transcription factor: SIX1 (SIX homeobox 1)
Species: Homo sapiens
Database: ChEA3 tissue library, circulatory
Content: genes co-expressed with the factor in samples of this tissue

Co-expressed genes (300):
DSEL, SLC16A4, CARMIL1, CAPNS1P1, COX6B1P2, E2F6P2, GS1-541M1.2, MTRNR2L9, RP11-390C19.1, RP11-421B23.2, RP11-449I17.9, CTD-2533K21.2, EEF1A1P37, MTND6P13, RP11-759A9.2, GSTZ1, PRYP6, SEC22B, SLC67A1, ANKRD42, PITX1, JDP2, RP11-589C21.1, TCEAL7, AP3S1,
LPIN3, MID1IP1, LLPHP1, GDNF, C6orf132, LYSMD1, GNG5P1, TTC39C, ADH6, NKX3-1, C5orf15, ARID5B, UBXN6, GAL3ST4, CTF1, PCNX2, IQCK, CCBE1, COA6, DEFB108E, SAMD11, GCNT4, RP11-467I20.5, SULT1A1, DENND10,
DTD2, LRTM1, EDA2R, FAM110B, CCT6B, CNKSR2, PCDHGA1, AC025335.1, EIF5A2, NAALADL2, UBTFL9, RPL23AP87, APOBEC3C, CDX1, ARID3A, PPM1N, OR7E162P, CAB39, DCD, SYT14, ANKRD36BP1, WDR36, WNT3, PF4V1, PRRT2,
MEIS1, AC006509.7, RP1-190J20.2, RP13-93L13.2, RP11-354K4.1, GRIN2A, BICDL2, BCDIN3D, VLDLR, MRGPRF, ABC13-47656900H15.1, CRIPT, SLC60A2P1, SCAND3, C19orf67, FKBP7, RP11-365F18.3, KIF3B, RPS13P2, APOOL, PTGIR, PXYLP1, CAPN12, AVPI1, TTLL2,
EEF1A1P31, RGS16, SIX3, PCOLCE, ASS1P6, KIF5A, PUDPP1, CCDC170, RP11-451G4.2, CIART, GTF2H5, ABHD17C, TBXA2R, MTND4P30, HMGN2P17, ZNF773, DNAJA2, LURAP1L, MPZL1, SLC25A48, CNEP1R1, AMER3, AC083899.1, PGBD5, ARHGEF26,
CEP20, NOG, DENND2A, HNF4A, AGBL2, ARF6, ZNF99, MIX23, SLITRK2, DCAKD, PLD5, RPS3AP46, GBP1P1, RP11-113I24.1, TCAM1P, TM4SF20, SCUBE1, UNGP1, MYO3B, TRPA1, CPNE8, BTN3A2, LAYN, HS3ST3B1, NCR1,
OR9Q1, AC073055.2, LRRN4CL, ZNF688, ARX, SMPDL3A, HOMER2, POTEI, RP5-928E24.4, MB21D2, CMB9-22P13.1, GJD2, CEPT1, PER2, CELF5, PRTFDC1, CTD-2369P2.10, STMP1, BDKRB2, PCSK2, PRRX2, RP11-492D6.3, OSR2, Z97634.3, C20orf144,
ANKRD13A, CFAP263, RP11-324H7.1, CFAP300, LYPD4, ENOX1, PPIL6, SLC35F1, DCN, RP11-629F19.1, SYT12, AC013474.4, LIN52, TCF21, NEK8, RIC8B, ZDHHC8BP, CRB1, B4GALT1, FAR2P1, OR7K1P, RP11-154D6.2, NBEAP1, IQCN, CMC4,
TTC22, PCDHA5, GRM3, CIROZ, KLHL35, RP1-296G17.3, UBTFL11, ASIC2, UBE2E2, CNDP1, KB-1980E6.2, SAR1A, ATF1, TMEM254, ZNF395, LRRC4C, ELAVL3, ARHGAP44, PCDHB1, ZNF578, CTC-359D24.3, SCYL3, BCL11A, PDZD7, NTNG2,
NUTF2, RP11-209M4.1, AKAP10, OSBPL6, CYB561A3, POLD3, AC002429.5, IFNL3P1, SPACA9, AARSD1, A1BG, MARCHF6, PDGFA, ANKS1B, ASB8, PATJ, TAT, LRRIQ1, BECN1, KCNG4, NMD3, KLHDC7A, TMX1, GCM1, HTATSF1P1,
PNPLA1, CACNA1E, KLRK1, MTHFD2P1, DCLRE1C, GGT6, CNOT9, FUT2BP, CHST5, AC104389.2, FAM171B, AC091493.1, PEX11A, EIF5AP2, ADD2, TMEM138, FTLP16, RSRC1, RP11-503N18.5, ZNF280B, ZNF114, GPR61, FXN, FBXL17, UPK3BL1,
AC013470.8, STX1B, MIXL1, SPATA17, DLG3, KCTD1, SLC7A9, SENP7, NUTF2P2, MOCS3, FOXD2, ABC7-42418200C9.1, FAM76A, MEFV, RP11-399D15.1, LLNLF-187D8.1, PAQR7, RPS6KA6, STK31, RP11-15G8.1, CCDC158, GPR157, RP11-2G1.2, COX7B, TBR1
